Organism: Homo sapiens
Source: Harmonizome dataset GO Biological Process Annotations 2023
Set type: biological process
Association: gene-biological process associations from curated gene annotations
Measurement: association by literature curation

Genes (206):
ADAM12, ADAMTS1, ADGRA2, ADGRB1, ADM2, AGGF1, AGO1, AGO2, ALOX5, AMOT, ANGPT4, ANGPTL3, ANGPTL4, ANXA3, APELA, APLNR, APOH, AQP1, ATF2, ATP2B4, BMPER, BRCA1, BTG1, CCM2, CCN6,
CCR2, CCR3, CD160, CD34, CD40, CDH5, CEACAM1, CEMIP2, CHI3L1, CHRNA7, CLDN5, CNMD, CNTN1, COL4A2, COL4A3, CTNNB1, CTSH, CXCL10, CXCL13, CXCL8, CYP1B1, DAB2IP, DCN, ECM1, ECSCR,
EFNA3, EGLN1, EMC10, EMILIN1, EMILIN2, EMP2, EPHA1, EPHA2, ERBB2, ETS1, FASLG, FGF1, FGF16, FGF18, FGF2, FLT1, FOXC1, FOXJ2, FOXO4, GAB1, GATA2, GATA4, GATA6, GDF2, GHRL,
GLUL, GPNMB, GRN, GTF2I, HGS, HHEX, HIF1A, HIPK1, HIPK2, HK2, HLA-G, HMGA2, HMOX1, HOXA5, HSPB1, HSPB6, HSPG2, HTATIP2, HYAL1, IL17F, IL1A, IL1B, IL6, ISL1, ISM1,
ITGAX, ITGB1, ITGB8, JUP, KDR, KLF4, KLK3, KRIT1, KRT1, LEP, LRG1, MECP2, MINAR1, MTDH, MYDGF, NAXE, NF1, NIBAN2, NINJ1, NODAL, NOS3, NPPB, NPR1, NRG1, OR10J5,
PAK4, PDCD10, PDCD6, PDCL3, PDE3B, PDPK1, PF4, PGF, PGK1, PIK3CD, PIK3CG, PIK3R6, PLCG1, PLXND1, PML, PPARG, PPP1R16B, PRKCA, PRKCB, PRKD1, PRKD2, PRL, PSG1, PTGIS, PTPRM,
RAMP2, RAPGEF3, RGCC, RHOB, RHOJ, RLN2, RNH1, ROCK1, ROCK2, RRAS, RUNX1, SARS1, SASH1, SEMA3E, SEMA5A, SEMA6A, SERPINE1, SERPINF1, SFRP1, SFRP2, SIRT1, SMOC2, SP100, SPARC, SPHK1,
SPINK5, SPRED1, SPRY2, STAB1, STAT1, STIM1, SULF1, SYNJ2BP, TEK, TGFB2, THBS1, THBS2, THBS4, TMIGD2, TNFAIP3, TNFSF12, TNMD, TSPAN12, TWIST1, VASH1, VASH2, VEGFA, VEGFB, VEGFC, VEGFD,
WARS1, WNT5A, XBP1, YJEFN3, ZC3H12A, ZNF304

Set: regulation of angiogenesis
Any process that modulates the frequency, rate or extent of angiogenesis. (Gene Ontology, GO_0045765)
Link: http://amigo.geneontology.org/amigo/term/GO_0045765
